Organism: Homo sapiens
Source: Harmonizome dataset Pathway Commons Protein-Protein Interactions
Set type: interacting protein
Association: protein-protein associations from low-throughput or high-throughput protein-protein interaction data
Measurement: association by data aggregation

Genes (188):
AAK1 ABL1 ABL2 ACOX3 ACTB ACTN4 ACVR1 ACVR1B ACVR2B ADAM28 ADCK1 ADK AFF4 ALDOA ALPK3 ANAPC5 ANAPC7 ANP32A ANXA2 AP2A1 AP2B1 AP2M1 ARAF ATAD3B ATF2
ATP5F1A ATP5F1B ATP5F1C AURKA AURKB AZI2 BCR BMP2K BMPR1A BRAF BRD3 BRD4 BTK C2CD5 CAD CAMK2B CAMK2D CAMK2G CAMKK2 CCNH CDC37 CDK1 CDK12 CDK13 CDK2
CDK5 CDK7 CDK9 CLK1 COQ8A CSK CSNK1A1 CSNK1D CSNK1E CSNK1G3 CSNK2A1 CSNK2A2 CSNK2B DCK DCTPP1 DDR1 DOK1 DOK2 DYRK1A EIF2AK4 EIF2S1 EIF3J EPHA7 EPHB1 EPHB2
EPHB4 FER FGFR1 FRYL FYN G3BP1 GAK GAPVD1 GFPT1 GRAMD1A GSK3A GSK3B HCK HIPK1 HNRNPU HRNR HSP90AA1 HSP90AB1 INPPL1 JAK1 JAK2 KIT LIG4 LIMK1 LIMK2
LSM14A LYN MAP2K2 MAP3K11 MAP3K2 MAP3K3 MAP3K4 MAP4K2 MAP4K5 MAPK1 MAPK10 MAPK14 MAPK3 MAPK6 MAPK9 MARK1 MARK2 MARK3 MARK4 MDM2 MELK MLLT1 MNAT1 NCK2 NEK11
NEK9 NLK NQO2 NRF1 NTRK1 PAK4 PDE4A PDHA1 PDPK1 PIP4K2C PKMYT1 PKN1 PKN3 PLK4 PRKAA1 PRKAB1 PRKAB2 PRKCA PRKCB PRKCD PRKCQ PRKD2 PRKDC PTK2 PTK2B
PTPN18 RIPK2 RPS6KA1 RPS6KA2 RPS6KA3 SACK1A SEC16A SHC1 SIK2 SIK3 SLK SPEG SRC SRRM2 SSB STK16 SYK TANK TAOK1 TAOK3 TBK1 TBKBP1 TEC TESK2 TGFBR1
TMEM94 TMX1 TNFRSF14 TNIK TNK1 TNK2 TTN TUBA1B TYK2 UBC ULK3 WEE1 YES1

Gene set: EIF2AK1
eukaryotic translation initiation factor 2-alpha kinase 1. The protein encoded by this gene acts at the level of translation initiation to downregulate protein synthesis in response to stress. The encoded protein is a kinase that can be inactivated by hemin. Two transcript variants encoding different isoforms have been found for this gene. [provided by RefSeq, Aug 2008] (NCBI Entrez Gene Database, 27102)
Link: http://www.ncbi.nlm.nih.gov/gene/27102
